Organism: Schizosaccharomyces pombe
Source: PomBase single-locus phenotype annotations

Genes whose perturbation gives this phenotype (3):
- aps1 (diadenosine 5',5'''-p1,p6-hexaphosphate hydrolase Aps1): aps1delta (deletion, Substance quantification) PMID:38940614
- asp1 (inositol hexakisphosphate kinase/inositol pyrophosphate synthase): asp1delta (deletion, Substance quantification) PMID:38940614; asp1-D333A (amino_acid_mutation, Not assayed or wild type, Substance quantification) PMID:38940614
- siw14 (inositol pyrophosphatase Siw14): siw14delta (deletion, Substance quantification) PMID:38940614

Phenotype: increased cellular 5-IP7 level
A cell phenotype observed in the vegetative growth phase of the life cycle in which the amount of 5-diphospho-1D-myo-inositol 1,2,3,4,6-pentakisphosphate (5-IP7) is higher than normal.
Identifier: FYPO:0008278
Parent terms: is a increased cellular myo-inositol level
